# translation initiation factor activity

Organism: Macaca mulatta
Source: Gene Ontology annotations
Aspect: molecular function
Evidence codes: IBA biological aspect of ancestor; IEA electronic annotation

Functions in the initiation of ribosome-mediated translation of mRNA into a polypeptide.

Genes annotated directly (17):
- EIF2B1 (eukaryotic translation initiation factor 2B subunit alpha): contributes to, IBA; IEA
- EIF2B2 (eukaryotic translation initiation factor 2B subunit beta): enables, IBA | contributes to, IEA
- EIF2B3 (eukaryotic translation initiation factor 2B subunit gamma): contributes to, IEA | enables, IBA
- EIF2B4 (eukaryotic translation initiation factor 2B subunit delta): enables, IBA | contributes to, IEA
- EIF2B5 (eukaryotic translation initiation factor 2B subunit epsilon): enables, IBA | contributes to, IEA
- EIF3A (eukaryotic translation initiation factor 3 subunit A): contributes to, IBA; IEA | enables, IEA
- EIF3B (eukaryotic translation initiation factor 3 subunit B): enables, IEA | contributes to, IBA; IEA
- EIF3D (eukaryotic translation initiation factor 3 subunit D): contributes to, IBA; IEA | enables, IEA
- EIF3E (eukaryotic translation initiation factor 3 subunit E): enables, IEA | contributes to, IEA
- EIF3F (eukaryotic translation initiation factor 3 subunit F): contributes to, IBA; IEA | enables, IEA
- EIF3G (eukaryotic translation initiation factor 3 subunit G): enables, IEA | contributes to, IEA
- EIF3H (eukaryotic translation initiation factor 3 subunit H): enables, IEA | contributes to, IEA; IBA
- EIF3I (eukaryotic translation initiation factor 3 subunit I): enables, IEA; IBA | contributes to, IEA
- EIF3K (eukaryotic translation initiation factor 3 subunit K): enables, IEA | contributes to, IEA; IBA
- EIF3L (eukaryotic translation initiation factor 3 subunit L): enables, IEA | contributes to, IEA
- EIF3M (eukaryotic translation initiation factor 3 subunit M): enables, IEA | contributes to, IBA; IEA
- LOC705696 (eukaryotic translation initiation factor 3 subunit C): contributes to, IBA | enables, IEA

Genes annotated directly: enables, IBA (4):
- A0A1D5Q7H3
- EIF2S3 (eukaryotic translation initiation factor 2 subunit gamma)
- EIF4G3 (eukaryotic translation initiation factor 4 gamma 3)
- MCTS1 (MCTS1 re-initiation and release factor)

Genes annotated directly: enables, IEA; IBA (10):
- EIF1AX (eukaryotic translation initiation factor 1A X-linked)
- EIF1AY (eukaryotic translation initiation factor 1A, Y-linked)
- EIF2A (eukaryotic translation initiation factor 2A)
- EIF2D (eukaryotic translation initiation factor 2D)
- EIF2S2 (eukaryotic translation initiation factor 2 subunit beta)
- EIF3J (eukaryotic translation initiation factor 3 subunit J)
- EIF4E (eukaryotic translation initiation factor 4E)
- EIF4E2 (eukaryotic translation initiation factor 4E family member 2)
- EIF4E3 (eukaryotic translation initiation factor 4E family member 3)
- EIF5 (eukaryotic translation initiation factor 5)

Genes annotated directly: enables, IEA (7):
EIF4H EIF4A2 EIF6 EIF1AD DENR TSPAN17 EIF4A1

Genes annotated directly: enables, IBA; IEA (10):
- F7D2W5
- EIF1B (eukaryotic translation initiation factor 1B)
- A0A5F8AC68
- EIF1 (eukaryotic translation initiation factor 1)
- EIF4G1 (eukaryotic translation initiation factor 4 gamma 1)
- MTIF2 (mitochondrial translational initiation factor 2)
- EIF2S1 (eukaryotic translation initiation factor 2 subunit alpha)
- EIF5B (eukaryotic translation initiation factor 5B)
- MTIF3 (mitochondrial translational initiation factor 3)
- EIF4G2 (eukaryotic translation initiation factor 4 gamma 2)

Identifier: GO:0003743
Parent terms: is a translation factor activity
Child terms with annotated genes: cap-dependent translation initiation factor activity (1); IRES-mediated translation initiation factor activity (1)
